Abnormality of chorioretinal pigmentation
Homo sapiens, Human Phenotype Ontology gene annotations

Identifier: HP:0007661
Parent terms: is a Abnormal chorioretinal morphology
Child terms with annotated genes: Chorioretinal hypopigmentation (13); Chorioretinal hyperpigmentation (2)

Genes with this phenotype in their diseases (1):
- BEST1 (bestrophin 1): autosomal dominant vitreoretinochoroidopathy (OMIM:193220)

Further genes annotated to more specific terms (15):
MAGEL2, SIM1, WT1, FAS, PTPN22, DCT, HLA-DRB1, OAT, TSC2, PAX6, IFNG, MICOS13, SLC25A15, TSC1, VPS33A
